ZNF280D (zinc finger protein 280D)
Homo sapiens, ChEA3 tissue library, colon

Content: genes co-expressed with the factor in samples of this tissue

Co-expressed genes (300):
SMAD2, CEP43, ASB3, WTIP, ZNF519, KCNB1, TEX9, MIPOL1, RPAP2, RP11-124L9.2, INTU, ZSCAN30, TCTN1, POU5F2, ZNF562, ORC4, ODF2L, FRK, PIAS2, CCDC125, FAM241A, SHPRH, ZNF268, ZNF431, FAM228B,
AL023806.1, RP11-646I6.3, CLN5, ZNF546, CA5B, YAF2, SSTR2, PLEKHA5, HERC4, AGO3, MORC4, CSPG4P12, TMEM212, ZNF675, ZNF100, FAM227A, KYNU, ZNF891, ZNF670-ZNF695, HELB, DDHD1, NEDD4, CACNA1A, CCDC122, NANOG,
KIAA1328, SHC4, CCDC144A, PRDM5, ZNF788P, ZNF527, ZNF333, MMS22L, FTO, RP11-749H20.3, ADAM32, ZNF26, CFLAR, SFXN2, XRCC2, ZDHHC15, EYS, OLA1P3, WDPCP, HTN1, TCF23, STK33, ZNF37A, RP11-226E21.4, MTO1,
USP8, ZNF37BP, CYB5R5, UNC80, SOD2, METTL8, MDM4, CCDC144BP, PUS7L, TIGD1, RP11-169L17.3, CYSLTR1, MTRFR, SRD5A1, CHST12, ZNF426, HNRNPA1P54, PGBD4, ZNF445, TMEM45A, RP11-453N18.1, MCF2L2, RP11-307A17.2, KLRD1, ATP9B,
TOGARAM2, DNAJC10, ZNF765, FAM221A, CAPS2, AP4S1, GLB1L3, EFCAB6, SLFN12L, ADAMTSL3, APOL4, ZNF708, SLC35E3, SCAI, ZNF667, GALR1, TBC1D32, ZNF829, PKD1L2, NEGR1, RPS6KA5, ZNF791, NME7, SCAND2P, CRPPA,
ZNF383, ZNF774, LRCH3, KAT7, ZNF480, PXMP4, FGF13, WHAMMP3, ZBTB8B, LDHAL6CP, LCLAT1, CFAP251, CARF, ZNF8, SAG, SRGAP1, CFAP107, TTC7B, CFAP69, ZNF382, AP002962.1, TMEM182, THAP6, MAB21L3, ZFP14,
ARSG, CYP4F8, HTN3, SPATA17, SCD5, RP5-1000K24.2, TMC2, MRPL42, SPATA6L, EFCAB3, CCDC30, MPV17L, MORN3, MYLK3, SCYL3, ALG11, PPP5D1P, AC000367.1, ZNF780A, ADAMTS16, PCDHA4, NKAP, MBD5, SPEF2, FRRS1L,
ASPA, PPIP5K2, ARHGAP28, KIR3DX1, DRC8, CYB5R4, ATXN3, ZNF611, INTS6, RSKR, UGGT2, GCSAML, TRMT9B, SLC27A5, CFAP54, SHISA9, FNTA, TTC34, KIAA0825, SLC7A14, CYP1A2, CSMD3, FAM47E, CYP46A1, PDE4DIP,
LRRC74B, AC008072.1, NPAP1, ESR2, ZNF506, WHAMMP2, RP5-1063M23.3, ZNF493, TPTE2P2, ABHD18, ZNF470, SCRG1, KCNV1, ERVW-1, GTF2IP7, LRIG2, C8orf34, KIF6, THADA, PIK3C3, RILPL1, ZBTB37, MLANA, DMAC2L, CTD-2554C21.2,
ICA1L, HINFP, AP1M1, ACBD7, ZNF419, ACOXL, CCL16, RP11-586D19.1, CFAP92, FBXO15, PCNX4, KPNA5, PPM1K, CTD-2311M21.2, OPRM1, C2orf92, TMEM213, DENND2C, ASB18, MAGI2, YWHAQP5, DLEU1, LINC02210, TMEM192, SPTLC3,
SLITRK5, KIAA2012, LPIN1, ZNF430, ZNF850, GADL1, ZNF429, CCDC38, CCDC171, NEK5, RP11-24B13.2, RP11-99A14.1, TYW5, PDE11A, SLC1A6, RP11-9J18.1, TPH2, RP11-111M22.2, ZBTB8A, RAD51D, RP11-58E21.1, CFAP74, SV2B, ANKRD20A19P, RP11-74M13.4,
ZNF557, N4BP2L2, ZNF19, GYG2P1, PINLYP, C2orf81, NRDE2, KLF8, FSIP2, ZNF714, SLC36A2, C12orf76, RIPPLY3, FAM186A, KCNG4, ABCA9, AKR1B15, CFAP221, DZANK1, SEC14L6, RP11-386I23.1, ZNF814, SZT2, PARP15, WDR31
